Organism: Mus musculus
Source: miEAA, GO Annotations indirect mature

microRNAs (2):
mmu-miR-301b-3p, mmu-miR-17-5p

microRNA set: susceptibility to T cell mediated cytotoxicity (GO:0060370)
